# TBL1XR1

Organism: Homo sapiens
Source: Harmonizome dataset Pathway Commons Protein-Protein Interactions
Set type: interacting protein
Association: protein-protein associations from low-throughput or high-throughput protein-protein interaction data
Measurement: association by data aggregation

transducin (beta)-like 1 X-linked receptor 1. The protein encoded by this gene has sequence similarity with members of the WD40 repeat-containing protein family. The WD40 group is a large family of proteins, which appear to have a regulatory function. It is believed that the WD40 repeats mediate protein-protein interactions and members of the family are involved in signal transduction, RNA processing, gene regulation, vesicular trafficking, cytoskeletal assembly and may play a role in the control of cytotypic differentiation. [provided by RefSeq, Jul 2008] (NCBI Entrez Gene Database, 79718)

Genes (946):
ABCF1 ABCF3 ACADM ACIN1 ACTB ACTL6A ACTR1A ACTR2 ADH5 ADNP AFG2A AFG2B AHNAK AKAP8 AKAP8L AMBRA1 ANAPC1 ANAPC2 ANAPC7 ANKRD11 ANKRD12 ANLN ANXA11 ANXA7 AP1B1
AP3B1 APBB1IP API5 APPL1 AQR AR ARAP1 ARCN1 ARF4 ARF5 ARFGEF2 ARFIP1 ARGLU1 ARHGAP35 ARHGEF1 ARHGEF2 ARID1A ARID4A ARID4B ARID5B ARNT2 ATF7 ATM ATR ATRX
AURKA AURKB B2M BABAM1 BAZ1A BBX BCAS2 BCL11A BCL11B BCL3 BCL6 BCL7C BCLAF1 BEND3 BID BIN1 BLM BRD2 BRD4 BRD7 BRD8 BRIX1 BRMS1 BRMS1L BTAF1
BUB1 BUB1B BUB3 BZW1 BZW2 CACNA1A CACYBP CALU CAND1 CAPG CAPZA1 CARD10 CBFB CCNB1 CCNT1 CCT2 CCT3 CCT4 CCT5 CCT6A CCT7 CCT8 CD2BP2 CDC16 CDC20
CDC23 CDC27 CDC5L CDC73 CDK1 CDK12 CDK2AP1 CDK3 CDK9 CDKN2AIP CDYL CHD1L CHD3 CHD4 CHD7 CHD8 CHEK1 CHERP CKAP5 CLASP1 CLINT1 CLP1 CLPB CNOT1 CNOT10
CNOT12 CNOT3 COPA COPB1 COPB2 COPG1 COPG2 COPS3 COPS5 COPS6 CORO2A CPNE3 CPSF1 CPSF2 CPSF3 CPSF4 CPSF7 CSE1L CSK CSMD1 CSNK2A1 CSNK2B CSTB CSTF3 CTBP1
CTNNA1 CTNNB1 CTNND1 CTSB CTTN CUL1 CUL2 CUL5 CWC15 DCAF11 DCTN1 DCTN2 DDB1 DDX1 DDX17 DDX19A DDX19B DDX21 DDX23 DDX39A DDX39B DDX3X DDX41 DDX42 DDX46
DDX47 DDX5 DDX6 DEPDC7 DHX15 DHX8 DHX9 DIAPH1 DIAPH3 DIDO1 DMAP1 DNAH9 DNAJA1 DNAJA2 DNAJA3 DNAJB2 DNAJC13 DNM1L DNM2 DNTTIP1 DOCK1 DOCK2 DOCK5 DOCK8 DPF2
DRG1 DROSHA DSP DTYMK DYNC1H1 DYNC1LI1 DYNC1LI2 E2F3 E2F4 E2F5 EBF1 EBNA1BP2 ECT2 EDC4 EEF1A1 EEFSEC EFTUD2 EHD1 EHD4 EHMT1 EHMT2 EIF2AK3 EIF2B4 EIF2D EIF2S1
EIF2S2 EIF2S3 EIF3B EIF3E EIF3G EIF3H EIF3I EIF3L EIF4A1 EIF4A2 EIF4A3 EIF4ENIF1 EIF4G2 EIF4H EIF5B ELAVL1 ELF1 ELF2 ELOB ELOC ELP1 EMD EMSY ENAH EPB41L3
EPHB6 EPPK1 EPS8L2 ERAL1 ERCC1 ERCC5 ERCC6L ESD ESR1 ETF1 ETV6 EWSR1 EXOC1 EXOC2 EXOC3 EXOC4 EXOC5 EXOC7 EXOSC10 EXOSC6 FAF1 FAM27E3 FANCD2 FANCI FASN
FEN1 FERMT1 FHOD1 FIP1L1 FKBP5 FUBP1 FUS FYTTD1 G3BP2 GAPDH GATAD1 GATAD2A GATAD2B GBF1 GCN1 GEMIN4 GEMIN6 GMPS GNA14 GNAS GNB3 GOLGA4 GOLGB1 GPRASP2 GPS2
GSDME GSE1 GSPT1 GTF2I GTF3C1 GTF3C2 GTF3C3 GTF3C4 GTF3C5 GTPBP1 GTPBP4 GULP1 H2AC1 H2AC12 H2AC13 H2AC14 H2AC19 H2AC20 H2AC21 H2AC25 H2AC4 H2AC6 H2AC7 H2BC1 H2BC11
H2BC12 H2BC13 H2BC14 H2BC15 H2BC17 H2BC18 H2BC21 H2BC26 H2BC3 H2BC5 H2BC7 H2BC9 H3C15 H3C2 H4C6 HAUS7 HBS1L HDAC1 HDAC2 HDAC3 HDAC4 HDAC5 HDAC7 HDAC9 HDIP1
HDLBP HELLS HELZ2 HIC2 HIP1R HIRA HLTF HMG20A HMG20B HNF1A HNRNPA0 HNRNPA1 HNRNPA2B1 HNRNPA3 HNRNPAB HNRNPC HNRNPD HNRNPF HNRNPH1 HNRNPK HNRNPM HNRNPR HNRNPU HSBP1 HSF4
HSP90AA1 HSP90AB1 HSP90B1 HSPA12A HSPA5 HSPA6 HSPA8 HSPB1 HSPD1 HTATSF1 HUWE1 IDH2 IDI2 IK IKZF1 IKZF2 ILF2 ILF3 ILK ING1 ING2 INTS1 INTS12 INTS13 INTS3
INTS6 INTS8 IPO5 IPO7 IPO9 IQGAP1 IRS4 ITPK1 KANSL1 KDM1A KDM2A KDM5A KHDRBS1 KIF11 KIF13B KIF21A KIF27 KIF2C KIF4A KIFBP KMT2B KMT2D KNL1 KPNA1 KPNA2
KPNA3 KPNA4 KPNA6 KPNB1 KTI12 LAS1L LDLRAP1 LENG9 LIMS1 LIN37 LIN52 LIN54 LIN9 LMNA LMO7 LPAR2 LPAR4 LRRC1 LRRC40 LRRC47 LRWD1 LSM1 LUC7L2 MACF1 MAD1L1
MAGED1 MAGED2 MAGEE2 MAP2K2 MAP2K3 MAP2K4 MAP2K7 MAP7 MAPK6 MAPK8IP3 MARK2 MATR3 MBD2 MBD3 MDN1 MED12 MED12L MED16 MED23 MED4 MEF2C MELK METTL13 MIDEAS MIER1
MIER2 MIER3 MLH1 MLKL MORF4L1 MORF4L2 MPP2 MRE11 MSH2 MSH6 MTA1 MTA2 MTA3 MTMR6 MTREX MVP MYBBP1A MYBL1 MYBL2 MYH9 MYO15B NACC1 NAT10 NBN NCAPD2
NCAPG NCAPH NCOR1 NCOR2 NDC80 NELFB NELFCD NF1 NFIC NFKB2 NIBAN2 NIPBL NISCH NKRF NOLC1 NONO NOTCH1 NPM1 NR2C2 NR2F2 NR2F6 NRG1 NSF NSFL1C NSUN5
NUCLEOLIN NUDC NUDT21 NUF2 NUP107 NUP153 NUP155 NUP37 NUP93 OLA1 ORC2 ORC3 OSBPL1A OXSR1 P4HA1 P4HA2 PABPC1 PABPN1 PAK1 PAK4 PANX3 PARK7 PARP1 PARP12 PARP4
PARVA PARVB PAXIP1 PBRM1 PCBP1 PCBP2 PCDH9 PCF11 PCNT PDAP1 PDCD6IP PDLIM7 PELO PELP1 PFDN2 PFDN5 PFDN6 PFKM PFKP PHB1 PHF12 PHF21A PHGDH PICALM PIK3R1
PIK3R2 PIK3R3 PIK3R4 PKN2 PKP3 PLEC PLK1 PLPP3 PLRG1 PNN POGZ POLD1 POLE POLR1C POLR2A POLR2E POLR3D POLR3E POU2F3 PPARGC1A PPFIA1 PPM1D PPP1CA PPP2R1A PPP2R1B
PPP2R2A PPP5C PRCC PRDX5 PRKAG1 PRKCD PRKDC PRP4K PRPF19 PRPF3 PRPF40A PRPF6 PRPF8 PSMA3 PSMC1 PSMC2 PSMC3 PSMC4 PSMC5 PSMC6 PSMD1 PSMD11 PSMD12 PSMD13 PSMD2
PSMD3 PSTPIP2 PTBP1 PTBP2 PTBP3 PTGES3 PUF60 PUM1 PUM2 PURA PWP1 PWWP2A RACGAP1 RAD18 RAD21 RAD50 RAE1 RAF1 RALY RANBP2 RANGAP1 RARA RAVER1 RB1 RBBP4
RBBP5 RBBP7 RBL2 RBM10 RBM14 RBM15 RBM17 RBM39 RBM4 RBM45 RBM7 RBMX RCN1 RCN2 RCOR1 RCOR2 RCOR3 RERE RFC2 RFC3 RFC4 RFC5 RFX1 RFX5 RIF1
RING1 RIOK1 RNF130 RNF17 RNF2 RNF32-DT RNF7 ROCK2 RPL12 RPL13 RPL19 RPL22 RPL23A RPL24 RPL3 RPL31 RPL36 RPL4 RPL7A RPL8 RPLP0 RPLP2 RPS13 RPS14 RPS18
RPS19 RPS25 RPS3 RPS6KA4 RPS6KB2 RREB1 RTCB RUVBL1 RUVBL2 RXRB SAE1 SAP130 SAP30 SAP30L SART1 SCAF8 SCRIB SCYL2 SEC23A SEC23B SEC24C SEC31B SEH1L SENP3 SENP7
SEPTIN7 SEPTIN9 SETX SF3A1 SF3A2 SF3A3 SF3B1 SF3B2 SF3B3 SF3B4 SFI1 SFN SFPQ SHC1 SHOC2 SHROOM3 SIN3A SIN3B SINHCAF SKI SLC4A2 SMARCA2 SMARCA5 SMARCAD1 SMARCB1
SMARCC1 SMARCC2 SMARCD1 SMARCE1 SMC1A SMC2 SMC3 SMC4 SMCHD1 SMN2 SMO SNAPC4 SND1 SNRNP200 SNRNP40 SNRNP70 SNRPA SNRPA1 SNRPB2 SNRPD1 SNRPD3 SNRPE SNUPN SNW1 SNX12
SNX2 SOX2 SPEN SPTAN1 SPTBN1 SPTLC2 SQSTM1 SREK1 SRP19 SRP54 SRP68 SRP72 SRP9 SRRM1 SRRM2 SRSF1 SRSF11 SRSF2 SRSF3 SRSF4 SRSF5 SRSF6 SRSF7 SSUH2 STAB1
STAG1 STAG2 STAT3 STK24 SUDS3 SUGT1 SUMO1 SUPT16H SUPV3L1 SYMPK SYNCRIP TAB2 TAF12 TAF15 TAF5L TAF9 TANC2 TAOK1 TARDBP TBL1X TCP1 TFDP1 TFDP2 THAP1 THOC1
THOC2 THRA THRAP3 THRB TIAL1 TLN1 TLN2 TMOD3 TMPO TNFAIP2 TNFRSF8 TNPO1 TNRC18 TOX4 TPR TPX2 TRAF3IP3 TRAP1 TRERF1 TRIB3 TRIM21 TRIM28 TRIP12 TRIP13 TRMT1L
TRMT61A TRRAP TRUB1 TSG101 TTK TUBA1A TUBA1C TUBA3E TUBA4A TUBB TUBB1 TUBB3 TUBB4A TUBB4B TUBB6 TUBG1 TUBGCP2 TUBGCP3 TUBGCP4 TUFM TWF1 U2AF1 U2AF2 U2SURP UBA5
UBC UBE2D1 UBE2E3 UBE2M UBE2N UBE2Q1 UBE2S UBL4A UBN1 UCHL5 UMPS UNC45A UPF1 UPF2 USO1 USP10 USP24 USP39 USP48 USP9X UTP6 VASP VBP1 VIM VPS33A
VPS33B VPS36 VPS51 VRK1 WAPL WDR18 WDR33 WDR35 WDR5 WDR6 WIZ WNK4 WNT16 WRNIP1 XPO5 XPO6 XRCC6 XRN2 YBX3 YEATS4 YLPM1 YTHDC2 YWHAB YWHAE YWHAG
YWHAH YWHAQ YWHAZ YY1 ZBTB2 ZBTB7C ZC3HC1 ZMYM2 ZMYM3 ZMYND8 ZNF217 ZNF326 ZNF443 ZNF512B ZNF516 ZNF521 ZNF592 ZNF609 ZNF638 ZNF687 ZNF827

Link: http://www.ncbi.nlm.nih.gov/gene/79718
